Transcription factor: ZNF366 (zinc finger protein 366)
Species: Homo sapiens
Database: ChEA3 tissue library, skin
Content: genes co-expressed with the factor in samples of this tissue

Co-expressed genes (300):
LY9 FGD2 MYO1F C4BPB SPN KLHL6 SERPINA10 ACSM2A LHFPL5 SIDT1 CR1 CIITA VAV1 RHOH NLRC3 RCSD1 MAP4K1 PYHIN1 KLRK1 VWA5B1 LAIR1 RP11-484L7.2 SNX20 CCDC88B CLEC7A
SLAMF6 F2RL3 LILRB1 CCDC30 FAM47E PPP5D1P EFCAB12 CYTH4 WDFY4 CLEC2D CTD-2554C21.2 ZC3H12D LILRA6 SPIB SLC14A2 IYD CFP CTCFL ACAP1 ELMO1 PKD1L2 PTPN7 PLEKHD1 KIF6 GMFG
ZNF382 IL12RB1 SHE N4BP2L2 TOGARAM2 ANKRD44 FCRL1 PLA2G2D PTCHD1 TMC2 GALR1 DNASE1L3 OLA1P3 MPV17L AP3B2 RP11-307A17.2 TIFAB CD37 HYAL4 PDE1B GOLGA6L22 EFCAB3 RNF125 CHN2 HAVCR2
TLR10 AC110926.4 MCF2L2 ANKRD62 GVINP1 CDC20B SLA2 NCKAP1L CATSPERB FRRS1L KCNE1 IGSF6 C5AR2 SCN3B ZNF506 MEFV JAK3 SPATA6L BTNL9 RASGRP3 RP11-44F14.1 RP11-169L17.3 NFAM1 TCAF2 CLNK
NIBAN3 CD226 JAML SIGLEC8 RP1L1 TNRC6B NLRP12 TVP23A SLC11A1 TNFSF14 SH2D6 NUGGC TMEM78 TPTE2P2 ADA2 C12orf60 LILRB5 CRTAM IKZF3 PDE6A TCF23 KCNB1 AC016712.1 CCDC90B NOTCH4
DOCK8 SNX29P2 LRRC25 GTF2IRD2 RP5-1000K24.2 RP11-566K19.12 SLC60A2 AC004980.9 KCNA7 AC156455.2 NR5A2 NPAP1 MYT1L LAT PARVG CCDC198 MS4A7 DACT3 ZNF785 CD84 BCL2L15 ZNF490 HCAR1 RP11-153I24.5 LINC03042
AOAH FBXO24 CFAP97D1 ESR2 MAPT ANKLE1 UNC13C A1BG SULT2A1 ATOSA SIGLEC11 BIN2 CHRM5 GOLGA2P5 TMEM213 IL2RG FCN1 POLN C2orf92 FFAR4 SLC26A8 FAM78A ZNF442 ZNF347 CD4
RP11-586D19.1 TMPRSS3 CARINH MOBP LRRC74B SRARP ATP1A4 TRIM73 ZNF713 NPFFR1 AKNA HAMP DRC8 MRPS17P1 SLC2A5 SVOP RP11-483G21.3 KCNK3 CASP10 PIK3CG MYCBPAP NOX5 C2orf81 RP3-449O17.1 LILRA2
RPS6KA5 RP11-646I6.3 CD163 CCL22 KCTD19 MORN3 MPEG1 PNLIPRP1 C8orf34 LCN15 SLC1A6 ACSL6 ZNF383 CATSPERG KLRD1 LGSN ZNF660 LRRD1 SCIMP ZNF471 ZBP1 SV2C KIR3DX1 AGXT YWHAQP5
WDR93 GCSAML SAG NPIPB4 FLT3 SLCO2B1 ZNF154 SIGLEC10 IL21R GPR65 SSTR2 IZUMO1 PDCD6IPP2 SLC13A5 ARHGAP28 SLFN12L ACOT11 LAX1 ATP6V0D2 RP11-124D2.7 CASP16P CABP4 ICOSLG RP11-624J6.2 ZBTB8B
RHEX ADGRE2 RP11-229P13.2 VENTX CD209 RP11-597G23.1 FCAR RP11-58E21.1 IKZF1 ERICH1 ZNF19 PLA2G2C IGFL4 CFAP74 ADH4 CLEC4C SHISAL2A ZNF793 MS4A6A IZUMO2 ABHD1 CD180 NAAA GOLGA8R CATIP
CYP20A1 AP006285.1 AP006285.2 ZNF385C CCDC27 NCMAP STRC CA5A TRAJ1 IL10RA MCOLN2 FAM227A ZNF674 PARP14 CHRNA7 TMPRSS11BNL IRF8 CYP1A2 DIPK2B FGD5 DNAAF6 ACKR2 ARHGDIG HELB POU5F2
